Organism: Homo sapiens
Source: miEAA, miRBase Seed family mature

microRNAs (1):
hsa-miR-656-5p

microRNA set: GGUUGCC
